Compound: linezolid
Species: Homo sapiens
Database: DSigDB
Evidence: PubChem bioassay activity

Targets (1):
- ESR1 (estrogen receptor 1): Potency 13.3332 uM
